Organism: Mus musculus
Source: Enrichr library WikiPathways 2016
Set type: genes taking part in a curated pathway
Resource: http://www.wikipathways.org/index.php/Download_Pathways

Genes (17):
- Adgrf2 (adhesion G protein-coupled receptor F2)
- Adgrf5 (adhesion G protein-coupled receptor F5)
- Adgrg4 (adhesion G protein-coupled receptor G4)
- Gpr107 (G protein-coupled receptor 107)
- Gpr108 (G protein-coupled receptor 108)
- Gpr137 (G protein-coupled receptor 137)
- Gpr137b (G protein-coupled receptor 137B)
- Gpr137c (G protein-coupled receptor 137C)
- Gpr155 (G protein-coupled receptor 155)
- Gpr161 (G protein-coupled receptor 161)
- Gpr179 (G protein-coupled receptor 179)
- Gpr180 (G protein-coupled receptor 180)
- Gpr31 (G protein-coupled receptor 31)
- Gpr4 (G protein-coupled receptor 4)
- Slc52a2 (solute carrier protein 52, member 2)
- Tpra1 (transmembrane protein, adipocyte asscociated 1)
- Wls (wntless WNT ligand secretion mediator)

Set: Orphan GPCRs Mus musculus WP1398
